Gene set: Progressive supranuclear palsy
Species: Homo sapiens
Database: Enrichr library Jensen DISEASES
Set type: genes associated with a disease
Resource: http://diseases.jensenlab.org/

Genes (24):
MIR626 UBA52 C9orf72 PSEN1 PHF1 ARL17B PRKN ARL17A GRN CBS VCP RD3 HSA-MIR-450B-3P UBB STX6 MIR147A MOBP YWHAQ H1-2 DCTN1 CHMP2B PIK3CD TARDBP FUS
